PLACT1 (TNFRSF10A divergent transcript)
Homo sapiens, LncTarD

Negatively regulated targets (1):
- IkBalpha: Pancreatic cancer, transcriptional regulation, cell proliferation(+);cell invasion(+);NF-kB signaling pathway(+); PMID 32085715
